GO term: asparaginase activity
Species: Canis lupus familiaris
Database: Gene Ontology annotations
Description: Catalysis of the reaction: L-asparagine + H2O = L-aspartate + NH4+.
Identifier: GO:0004067
Parent terms: is a amidase activity
Aspect: molecular function
Evidence codes: IBA biological aspect of ancestor; IEA electronic annotation

Genes annotated directly (2):
- ASPG (asparaginase): enables, IEA; IBA
- ASRGL1 (asparaginase and isoaspartyl peptidase 1): enables, IEA
